Organism: Caenorhabditis elegans
Source: WormBase development annotations

Genes expressed at this stage: WBPaper00040986 (56):
pal-1, die-1, sdz-28, glp-1, dsl-1, C25D7.10, ceh-41, myrf-2, F21D5.9, lsy-27, madf-10, nhr-68, eor-1, gadr-1, attf-4, zip-8, cnd-1, ceh-43, nfyb-1, mnm-2, tps-2, sup-37, nhr-49, nhr-25, rbm-26,
ama-1, elt-6, rad-54.L2, C50F7.5, ges-1, cdc-5L, elt-1, lin-39, saeg-2, egl-5, lin-26, ttx-3, nhr-23, pgp-3, tbx-8, mab-5, alr-1, ceh-16, cep-1, pha-4, dhhc-10, egl-27, moe-3, swsn-7, ceh-21,
nhr-69, fkh-4, ceh-6, nhr-171, unc-130, R144.3

Life stage: 406 min post first-cleavage Ce
The time period encompassing the 406th minute post first cleavage at 20 Centigrade with respect to Sulston's lineage tree.
Identifier: WBls:0000517
Parent terms: is a occurrent; is a C. elegans life stage occurring during comma embryo; part of comma embryo Ce
